PMC8789099-JEM 20211777 TableS5.xlsx-published signatures-CD8 C01 LEF1 LEF1
Homo sapiens, Enrichr library Rummagene transcription factors

Study: PMC8789099
Set type: gene sets mined from supplementary tables of open-access papers
Resource: https://rummagene.com/

Genes (12):
CAMK4 CCR7 CD27 CD28 IL7R LEF1 LTB MAL NELL2 OXNAD1 S1PR1 SELL
